Organism: Drosophila melanogaster
Source: FlyEnrichr library GO Biological Process 2018
Set type: genes annotated to a Gene Ontology biological process

Genes (20):
- Nelf-E (Negative elongation factor E)
- dsx (doublesex)
- MTF-1 (Metal response element-binding Transcription Factor-1)
- ATbp ((A+T)-stretch binding protein)
- tsh (teashirt)
- Trf2 (TATA box binding protein-related factor 2)
- ebd1 (earthbound 1)
- Sbf (SET domain binding factor)
- dysf (dysfusion)
- Taf5 (TBP-associated factor 5)
- Taf4 (TBP-associated factor 4)
- sage (salivary gland-expressed bHLH)
- org-1 (optomotor-blind-related-gene-1)
- Eip74EF (Ecdysone-induced protein 74EF)
- eve (even skipped)
- Taf2 (TBP-associated factor 2)
- oc (ocelliless)
- Sry-delta (Serendipity delta)
- cad (caudal)
- crc (cryptocephal)

Gene list: Taf6
